Organism: Xenopus tropicalis
Source: Alliance of Genome Resources disease annotations
Evidence codes: IEA electronic annotation

Associated genes (7):
- fbln5 (fibulin 5): implicated via orthology, IEA based on FBLN5 (Hsa), Fbln5 (Mmu)
- efemp1 (EGF containing fibulin extracellular matrix protein 1): implicated via orthology, IEA based on EFEMP1 (Hsa)
- ltbp1 (latent transforming growth factor beta binding protein 1): implicated via orthology, IEA based on LTBP1 (Hsa)
- eln1 (tropoelastin 1): implicated via orthology, IEA based on ELN (Hsa)
- atp7a (ATPase copper transporting alpha): implicated via orthology, IEA based on ATP7A (Hsa)
- ltbp4 (latent transforming growth factor beta binding protein 4): implicated via orthology, IEA based on Ltbp4 (Mmu)
- efemp2 (EGF containing fibulin extracellular matrix protein 2): implicated via orthology, IEA based on Efemp2 (Mmu)

Further genes annotated to more specific terms (9):
aldh18a1 atp6v0a2 atp6v1a atp6v1al atp6v1e1 atp7b mapre2 pycr1 tubb

Disease: cutis laxa
A skin disease characterized by loose, hanging, wrinkled skin lacking in elasticity.
Identifier: DOID:3144
Synonyms: dermatolysis; dermatomegaly; loose skin
Parent terms: is a connective tissue disease; is a Genetic Skin Diseases
Child terms with annotated genes: autosomal dominant cutis laxa (3); occipital horn syndrome (2); wrinkly skin syndrome (1); multiple benign circumferential skin creases on limbs (2); Autosomal Recessive Cutis Laxa (9)
